# cytoplasmic microtubule

Organism: Homo sapiens
Source: Harmonizome dataset GO Cellular Component Annotations 2015
Set type: cellular component

Any microtubule in the cytoplasm of a cell. (Gene Ontology, GO_0005881)

Genes (53):
APC, APC2, ARFGEF2, ARL3, ARL6, AXIN1, AXIN2, BCAS3, BCL10, BICD1, CEP162, CIMAP1D, CKAP2, CLASP1, CLASP2, CLIP1, CLIP2, CLMP, CYLD, CYP2A6, DCXR, DYNC2LI1, ENKD1, GRAMD2B, GTSE1,
HDAC6, HID1, KIF18B, KIF2C, MAP10, MAP9, MAPRE1, MID1, MTUS2, PAFAH1B1, RANBP10, REEP2, SAA1, SCTR, SELENOS, SERP1, SNPH, SPACA9, SRPRB, SS18, TMEM214, TRPV4, TUBA1A, TUBA1B, TUBA1C,
TUBG1, TUBG2, TUBGCP2

Link: http://amigo.geneontology.org/amigo/term/GO:0005881
